autosomal recessive nonsyndromic deafness 102
Homo sapiens, Alliance of Genome Resources disease annotations

An autosomal recessive nonsyndromic deafness that has material basis in mutation in the EPS8 gene on chromosome 12p12.

Identifier: DOID:0110463
Synonyms: autosomal recessive deafness 102; AUTOSOMAL RECESSIVE NONSYNDROMIC HEARING LOSS 102; DFNB102; EPS8-related condition
Parent terms: is a autosomal recessive nonsyndromic deafness
Evidence codes: IAGP association of genotype and phenotype

Associated genes (1):
- EPS8 (EGFR pathway substrate 8, signaling adaptor): implicated, IAGP
